tup (tailup)
Drosophila melanogaster, TFLink, small- and large-scale evidence

Targets (10):
CG13921-RC, mRpS23, frc, CenG1A, CG32176, CG13921, Shc, tup, ac, Hand
